CCDC67
Homo sapiens, Enrichr library BioPlex 2017

Set type: proteins that physically interact with the named protein or belong to its complex
Resource: http://bioplex.hms.harvard.edu/

Genes (13):
- ANXA13 (annexin A13)
- DGKH (diacylglycerol kinase eta)
- FAAP100 (FA core complex associated protein 100)
- GOLGA3 (golgin A3)
- HIP1 (huntingtin interacting protein 1)
- IFT20 (intraflagellar transport 20)
- JUN (Jun proto-oncogene, AP-1 transcription factor subunit)
- KNSTRN (kinetochore localized astrin (SPAG5) binding protein)
- MAFF (MAF bZIP transcription factor F)
- MAFG (MAF bZIP transcription factor G)
- SPAG5 (sperm associated antigen 5)
- TRAF6 (TNF receptor associated factor 6)
- TRAF7 (TNF receptor associated factor 7)
